LGI2 (Homo sapiens): relations recorded in MSigDB transcription factor motif sets

LGI2 has its expression controlled by FOXA1; PAX4; POU1F1; TCF3; ZEB1.